ZNF157 (zinc finger protein 157)
Homo sapiens, ChEA3 tissue library, fibroblast

Content: genes co-expressed with the factor in samples of this tissue

Co-expressed genes (300):
AL645728.1, AL691477.1, AC090154.1, IGHVII-30-43, AC007347.1, AC005086.2, AC004824.1, AC004824.2, LRMDA, DUOX1, NECTIN4-AS1, TMEM105, INGX, RP1L1, CTB-159G17.3, AC069542.1, AC093826.1, AL354828.2, PRR19, DIRAS2, AC004953.1, AL353898.1, DNAAF1, CTC-281F24.3, MYO1F,
RASL10B, CD22, AC073657.1, CH17-60O17.11, IGHVII-44-2D, SIDT1, AC131263.1, RP11-307A17.2, CCDC57, IKZF3, BNIP3P28, AC092933.4, RP11-551L14.4, RP13-198D9.4, RSPH10B2, ELOCP33, CYP2B7P, RSPH10B, ARL11, CEACAM22P, ZNF396, TBC1D30, AC008759.1, CLEC3A, RASSF6,
APOC1P1, VAV1, FGD5P1, RP11-270M14.1, UGT2B4, STAP2, NLRP12, MAP4K1, C5AR1, IGHVII-20-3, FBXW10, C2orf81, SEC14L4, CELA2A, CABP4, TMEM150B, RP11-492D6.3, FRMPD1, RP11-231P20.2, ZC3H12D, NSRP1, TSLIG3C, AC016712.1, FAM9C, CARD14,
PSMD10P2, CYP1A2, CR1, CYP4F8, AL132640.1, AC005086.1, SENP7, RP11-531F16.3, RP11-339B9.1, RCSD1, CATSPERG, STMND1, CLEC4M, AGXT, SPN, HAMP, MDS2, GUSBP3, YWHAQP5, VSTM1, AK7, RENBP, AC010287.1, AC110926.4, TRIM73,
AL365202.1, TBC1D27P, FRMPD3, TRPM6, HYAL4, SLC30A2, PTPN7, TMEM145, PLIN5, WNT9B, BRDT, FCN1, TERB2, CTB-134H23.3, AC073072.1, TERB1, CFAP97D1, TRPM8, NYAP2, SLC13A5, RP11-347J14.4, SLC52A3, FAM9B, OR1AB1P, MAST1,
AC009967.3, MKRN3, KLC3, VSIG1, SMPD3, KLRC1, SYNE4, ACER1, TASL, CHN2, LILRB1, RP11-515E23.1, RP3-499B10.3, TTLL10, AL353662.1, FANCD2OS, TCF23, DCDC1, ATP1A4, CLEC7A, ZNF674, ZNF169, ZNF283, TNFSF14, CNTNAP3B,
MRPS17P1, SPATA6L, FTLP6, RP11-624J6.2, NIM1K, MPV17L, IYD, ANXA13, SLFN12L, CD84, CTD-2547L16.3, CREG2, FUT6, IGHVII-23-1, LPAL2, RNF125, SLC47A1, PRRG4, MAGEB10, VENTXP4, LGALS4, SRL, SOX7, FAM221A, AC156455.2,
TRIM58, WFDC8, MEFV, PRSS40A, CDH17, ITGA2B, AL596220.1, CCDC200, KLK10, CA6, GFI1B, CFAP107, MYCBPAP, CCL22, RASGRP3, CATSPER2P1, ANKRD45, RP1-217P22.2, PLA2G2D, CFAP221, BICDL1, GRAMD2A, RP5-1198O20.5, RP11-346I3.2, SLC14A2,
FBXW12, ABHD1, FAM227A, CYTH4, SULT2A1, ZNF665, SNX29P2, PRSS27, HSCB, DNAH3, NOS2P3, ANKRD30BP2, DMC1, C4BPB, RP11-809N15.3, TMPRSS7, PYGM, TNFRSF9, SLC19A3, OPRD1, IRF5, CTB-159G17.4, BNIP3P37, RP11-586D19.1, HSH2D,
RP11-382D8.5, SACK1F, KCNC2, LMNTD1, PDE6A, LINC03042, HSPE1P10, TTYH1, RP5-961K14.2, C1orf141, CD300LG, SYTL1, SH2D3A, MTCO1P25, PSPN, AKR1D1, MT-CO2, CEACAM1, SLC26A8, TLCD3B, PRDM16, FGF22, CDH12, GP2, DNAJB13,
EIF3EP2, CTD-2521M24.4, PRR23C, TIAM2, MANSC1, FCRL2, ZNF793, HOGA1, TRIM31, BPIFB1, ST18, ZNF843, IL23R, HRG, ZNF345, CD209, RP11-454F8.2, LPO, UBE2Q2P2, SHE, KCNJ14, CLEC4C, CCDC198, RP4-701O16.5, CATSPERB,
LILRA6, TMCO2, KRTAP9-6, AGBL4, RPL29P25, FCAR, BCL2L14, RP11-290L7.5, GLRA1, ATP5F1EP2, AOAH, ZNF716, GYG2P1, CCDC88B, CLNK, UGT1A1, TMEM266, RP11-1348G14.1, NTN5, MRLN, KIF19, KCNK3, HTR3B, PIWIL1, RP11-58E21.1
